# olfactory system

Organism: Mus musculus
Source: Alliance of Genome Resources curated wild-type expression
Aspect: anatomical structure
Further genes annotated only to more specific terms: 4025

Genes expressed here (12):
- Gad1 (glutamate decarboxylase 1): (TS20, immunohistochemistry) PMID:8954733
- Robo3 (roundabout guidance receptor 3): (TS19, immunohistochemistry) PMID:30697732
- Tubb3 (tubulin, beta 3 class III): (TS24, immunohistochemistry) PMID:32857879; (TS19, immunohistochemistry) PMID:30697732
- Gipc1 (GIPC PDZ domain containing family, member 1): (TS28, immunohistochemistry) PMID:10414980
- Gnrh1 (gonadotropin releasing hormone 1): (TS24, RNA in situ) PMID:32857879; (TS19, immunohistochemistry) PMID:40580015; 4 more
- Lmo4 (LIM domain only 4): (TS17, RNA in situ) PMID:10512198; (TS27, RNA in situ) PMID:10512198
- Prph (peripherin): (TS23, RNA in situ) PMID:7720210; (TS22, immunohistochemistry) PMID:31355196
- Cntn2 (contactin 2): (TS20, immunohistochemistry) PMID:40580015; (TS21, immunohistochemistry) PMID:40580015; 1 more
- Cse1l (chromosome segregation 1 like): (TS20, immunohistochemistry) PMID:20881139
- Ntn5 (netrin 5): (TS25, RNA in situ) PMID:26858598; (TS19, RNA in situ) PMID:26858598
- Nrp1 (neuropilin 1): (TS28, immunohistochemistry) PMID:10414980
- Clu (clusterin): (TS24, RNA in situ) PMID:18620027

Identifier: EMAPA:36004
Parent terms: is a sensory organ system
Child terms with annotated genes: nose (4024); olfactory nerve (87)
